Organism: Macaca mulatta
Source: Gene Ontology annotations
Aspect: cellular component
Evidence codes: IEA electronic annotation

Genes annotated directly: located in, IEA (7):
ATP1B2 NLGN1 NLGN2 NLGN3 NLGN4X NLGN4Y RS1

Further genes annotated to more specific terms (282):
A0A1D5QGH4, ABHD17A, ABHD17B, ABLIM1, ABR, ADAM10, ADAM22, ADCY1, ADCY8, ADD1, ADD2, ADD3, ADGRA1, ADGRB1, AKAP5, ALS2, ANKS1B, ANP32E, ARHGAP32, ARHGAP33, ARHGAP44, ARHGEF2, ARHGEF9, ASIC1, ATP1A1,
ATP2B2, ATP7A, BACE1, BCR, BDNF, BMPR2, BSN, C1QL1, C1QL2, C1QL3, CABP1, CACNA1C, CACNG2, CACNG3, CACNG4, CACNG5, CACNG7, CACNG8, CALB1, CALN1, CAMK1, CAMK2A, CAMK2B, CAMK2D, CAMK2G,
CAMK2N1, CAP2, CAPZB, CASP3, CHRNA7, CLSTN1, CLSTN2, CLSTN3, CNKSR2, COMT, CPEB1, CRHR1, CRTAC1, CSMD2, CTNNB1, CTNND2, DAGLA, DBNL, DGCR8, DGKI, DISC1, DLG1, DLG2, DLG3, DLG4,
DLG5, DLGAP2, DMTN, DNAJC6, DNM2, DNM3, DPYSL2, DROSHA, DTNBP1, DVL1, EEF2K, EFNB3, EGLN1, EIF3A, EIF3E, ELFN2, EPHB2, EPS8, ERBB4, FABP5, FAM81A, FBXO45, FGF22, FYN, GAP43,
GNAI2, GOPC, GPER1, GPHN, GPR158, GPR50, GRIA2, GRIA3, GRIA4, GRID1, GRID2, GRID2IP, GRIK1, GRIK2, GRIK3, GRIK4, GRIK5, GRIN1, GRIN2A, GRIN2B, GRIN2C, GRIN2D, GRIN3A, GRIN3B, GRM1,
GRM3, GRM5, GRN, GSG1L, GSK3B, HOMER1, HOMER2, HOMER3, IGSF21, IGSF9B, INPP4A, INSYN1, INSYN2A, IQSEC1, IQSEC2, IQSEC3, ITPR1, KALRN, KCNAB2, KCNT1, KLHL17, KPNA1, LIN7A, LIN7B, LIN7C,
LINGO3, LNX1, LRFN1, LRFN2, LRFN4, LRFN5, LRP4, LRRC4, LRRC4B, LRRC4C, LRRC7, LRRTM3, MAGI2, MAP1A, MAP1B, MAP2, MAP3K7, MAPK8IP2, MAPKAPK3, MECP2, MGLL, MIB1, MKLN1, MPDZ, MPP2,
MYO6, NAPEPLD, NCS1, NDST1, NECTIN1, NECTIN3, NEFH, NEGR1, NETO1, NETO2, NEURL1, NGFR, NOS1, NOTCH1, NPTN, NTM, NTRK2, OPCML, P2RX3, PAK2, PAK6, PALM, PCLO, PDYN, PICK1,
PIP5K1C, PKP4, PLCB4, PLEKHA5, PLPPR4, PLXNA4, PLXNC1, PPP1R9A, PPP1R9B, PPP3R1, PRICKLE1, PRKAR1B, PRKCG, PRKN, PRR7, PRRT1, PSD, PTEN, PTK2B, PTPRO, PTPRS, RAPGEF4, RELN, RGS14, RGS7BP,
RGS9, RHEB, RNF112, ROS1, RPL14, RPL38, RPL7, RPS13, RPS14, RPS27, RPS3, RTN1, RTN2, RTN3, RTN4, SAMD14, SEMA4B, SEMA4C, SEMA4F, SH2D5, SHANK1, SHANK2, SHANK3, SHISA6, SHISA7,
SHISA8, SHISA9, SIGMAR1, SLC30A3, SLC39A3, SLC8A2, SLC8A3, SLITRK3, SORCS2, SORCS3, SORT1, SPTBN1, SRCIN1, SRGAP2, SYN1, SYN2, SYN3, SYNDIG1, SYNGAP1, SYT11, SYT12, SYT9, TANC1, TMEM108, TRAPPC4,
TSC2, UBE2D4, UBE3B, USP50, USP8, VANGL2, YWHAZ

GO term: neuron to neuron synapse
A synapse in which pre and post-synaptic cells are neurons.
Identifier: GO:0098984
Parent terms: is a synapse
Child terms with annotated genes: asymmetric synapse (262); symmetric synapse (1); hippocampal mossy fiber to CA3 synapse (29)
